Organism: Sus scrofa
Source: Gene Ontology annotations
Aspect: molecular function
Evidence codes: IEA electronic annotation

Genes annotated directly (1):
- AGXT (alanine--glyoxylate aminotransferase): enables, IEA

Further genes annotated to more specific terms (4):
AGXT2, GPT, GPT2, PPP1R16A

GO term: L-alanine:oxo-acid transaminase activity
Catalysis of the reaction: L-alanine + a 2-oxocarboxylate = an L-alpha-amino acid + pyruvate.
Identifier: GO:0047635
Synonyms: alanine-oxo-acid aminotransferase activity
Parent terms: is a amino acid transaminase activity
Child terms with annotated genes: L-alanine:2-oxoglutarate transaminase activity (3); L-serine:pyruvate transaminase activity (1); L-alanine:glyoxylate transaminase activity (2)
